Organism: Mus musculus
Source: TFLink, small- and large-scale evidence (part 1 of 3)

Targets (10158):
1500011B03Rik, 1700001O22Rik, 1700013D24Rik, 1700019A02Rik, 1700028K03Rik, 1700056E22Rik, 1700064H15Rik, 1700069L16Rik, 1700102P08Rik, 1700109H08Rik, 1810010H24Rik, 1810024B03Rik, 1810049J17Rik, 1810062G17Rik, 2010109A12Rik, 2200002D01Rik, 2210016L21Rik, 2210418O10Rik, 2310009B15Rik, 2310022A10Rik, 2310057M21Rik, 2310061I04Rik, 2410002F23Rik, 2610021A01Rik, 2810021J22Rik,
2810408A11Rik, 3110001I22Rik, 3110070M22Rik, 4833439L19Rik, 4921513I03Rik, 4930402K13Rik, 4930447C04Rik, 4930503L19Rik, 4930519P11Rik, 4930522L14Rik, 4930523C07Rik, 4930524J08Rik, 4930550C14Rik, 4930558K02Rik, 4931422A03Rik, 4931429L15Rik, 4933406P04Rik, 4933415A04Rik, 4933424G06Rik, 4933427D14Rik, 5730507C01Rik, 6330409D20Rik, 6430548M08Rik, 6430550D23Rik, 6820408C15Rik,
9030612E09Rik, 9130213A22Rik, 9130230L23Rik, 9430015G10Rik, 9430097D07Rik, 9530002B09Rik, 9530068E07Rik, A1bg, A2m, A330017A19Rik, A430033K04Rik, A530084C06Rik, A730049H05Rik, A730061H03Rik, A730071L15Rik, A930002H24Rik, A930003A15Rik, A930004D18Rik, AA474408, Aaas, Aacs, Aak1, Aamdc, Aanat, Aar2,
Aars1, Aars2, Aarsd1, Aasdh, Aasdhppt, Aatf, Aatk, Abat, Abca13, Abca14, Abca17, Abca2, Abca3, Abca5, Abca6, Abca8b, Abcb10, Abcb4, Abcb7, Abcb8, Abcb9, Abcc10, Abcc12, Abcc3, Abcc4,
Abcc5, Abcc9, Abcd1, Abcd3, Abcd4, Abce1, Abcf1, Abcf2, Abcf3, Abcg1, Abcg2, Abcg3, Abcg4, Abcg5, Abcg8, Abhd10, Abhd11, Abhd12, Abhd13, Abhd17a, Abhd17b, Abhd18, Abhd4, Abhd5, Abhd6,
Abhd8, Abi2, Abi3, Abl1, Abl2, Ablim1, Abo, Abr, Abra, Abracl, Abraxas2, Abt1, Abtb1, Abtb2, Abtb3, Acaa2, Acaca, Acad10, Acad11, Acad12, Acad8, Acad9, Acadm, Acads, Acadsb,
Acan, Acap1, Acap3, Acat1, Acbd4, Acbd6, Accs, Accsl, Acd, Acer2, Acer3, Ache, Acin1, Ackr3, Ackr4, Acly, Aco1, Aco2, Acot12, Acot13, Acot2, Acot5, Acot7, Acot8, Acox1,
Acox3, Acp2, Acp5, Acp6, Acsf3, Acsl1, Acsl3, Acsl6, Acss1, Acss2, Actb, Actbl2, Actg1, Actl6a, Actl6b, Actn3, Actn4, Actr10, Actr1a, Actr3, Actr3b, Actr6, Actr8, Acvr1, Acvr1b,
Acvr1c, Acvr2a, Acvr2b, Acy1, Acy3, Acyp1, Adam10, Adam15, Adam17, Adam19, Adam22, Adam23, Adam32, Adam33, Adam5, Adam9, Adamts1, Adamts10, Adamts12, Adamts14, Adamts2, Adamts20, Adamts3, Adamts6, Adamts7,
Adamts8, Adamts9, Adamtsl1, Adamtsl2, Adamtsl3, Adamtsl4, Adamtsl5, Adap1, Adar, Adarb1, Adat1, Adck2, Adck5, Adcy10, Adcy3, Adcy6, Adcy9, Adcyap1r1, Add3, Adgra1, Adgra2, Adgra3, Adgrb1, Adgrb3, Adgre5,
Adgrg1, Adgrg3, Adgrg5, Adgrg6, Adgrl1, Adgrl2, Adgrl3, Adgrv1, Adh5, Adi1, Adipor1, Adipor2, Adk, Adm, Adnp, Ado, Adora1, Adora2a, Adpgk, Adprh, Adprhl1, Adprs, Adra1a, Adra2b, Adrb2,
Adrm1, Adsl, Adss2, Adtrp, Aebp1, Aebp2, Aen, Afap1, Afap1l2, Afdn, Aff1, Aff4, Afg1l, Afg2a, Afmid, Aftph, Aga, Agap1, Agap2, Agap3, Agbl2, Agbl4, Agbl5, Agfg1, Aggf1,
Agk, Agl, Ago1, Ago3, Agpat4, Agpat5, Agps, Agrn, Agrp, Agtpbp1, Agtr1b, Agtrap, Ahctf1, Ahcy, Ahcyl1, Ahcyl2, Ahdc1, Ahi1, Ahnak, Ahrr, Ahsa2, AI854703, Aida, Aif1l, Aifm1,
Aig1, Aim2, Aimp1, Aip, Aipl1, Aire, Ajap1, Ajm1, Ajuba, Ak1, Ak3, Ak4, Ak6, Ak7, Ak8, Akain1, Akap1, Akap10, Akap12, Akap13, Akap5, Akap7, Akap9, Akip1, Akirin1,
Akirin2, Akr1a1, Akr1b1, Akr1c13, Akr1c14, Akr1c19, Akr1e1, Akr7a5, Akt1, Akt1s1, Akt2, Aktip, Alad, Alas1, Alcam, Aldh16a1, Aldh18a1, Aldh1a2, Aldh1a3, Aldh1l1, Aldh1l2, Aldh2, Aldh5a1, Aldh7a1, Aldh9a1,
Aldoart2, Aldob, Aldoc, Alg11, Alg12, Alg13, Alg14, Alg2, Alg3, Alg5, Alg6, Alg8, Alk, Alkbh1, Alkbh2, Alkbh3, Alkbh4, Alkbh5, Alkbh7, Alms1, Alox12e, Alox5ap, Aloxe3, Alpk1, Alpk3,
Alpl, Als2, Alyref, Alyref2, Amacr, Ambra1, Amd1, Amdhd1, Amdhd2, Amer2, Amer3, Amfr, Amigo2, Amigo3, Ammecr1, Ammecr1l, Amotl1, Amotl2, Ampd2, Amph, Amt, Amz1, Amz2, Anapc10, Anapc11,
Anapc13, Anapc15-ps, Anapc16, Anapc2, Anapc5, Anapc7, Ang, Angel1, Angel2, Angptl2, Angptl4, Angptl6, Ank, Ank1, Ank2, Ank3, Ankef1, Ankhd1, Ankle1, Ankle2, Ankmy2, Ankra2, Ankrd1, Ankrd10, Ankrd11,
Ankrd12, Ankrd13a, Ankrd13c, Ankrd16, Ankrd17, Ankrd24, Ankrd26, Ankrd27, Ankrd28, Ankrd29, Ankrd33, Ankrd33b, Ankrd34b, Ankrd35, Ankrd37, Ankrd39, Ankrd40, Ankrd42, Ankrd44, Ankrd45, Ankrd46, Ankrd50, Ankrd54, Ankrd6, Ankrd60,
Ankrd9, Anks1b, Anks3, Anks6, Ankzf1, Anln, Ano2, Ano5, Ano8, Anp32a, Anp32b, Anp32e, Anpep, Antkmt, Anxa11, Anxa2, Anxa3, Anxa4, Anxa5, Anxa7, Aoc1l1, Aopep, Aox3, Ap1ar, Ap1b1,
Ap1g1, Ap1g2, Ap1m1, Ap1m2, Ap1s1, Ap1s2, Ap1s3, Ap2a1, Ap2b1, Ap2m1, Ap2s1, Ap3b1, Ap3b2, Ap3m1, Ap3m2, Ap3s1, Ap3s2, Ap4b1, Ap4e1, Ap4m1, Ap5b1, Ap5m1, Ap5s1, Ap5z1, Apaf1,
Apba1, Apba2, Apba3, Apbb1, Apbb2, Apc, Apcdd1, Apela, Apex1, Apex2, Aph1a, Aph1b, Api5, Aplp1, Apmap, Apobec1, Apobec3, Apobr, Apod, Apoe, Apol7c, Apoo, Appbp2, Appl1, Appl2,
Aptx, Aqp11, Aqp3, Aqp5, Aqp7, Aqr, Arap1, Arap2, Arb2a, Arc, Arcn1, Arf1, Arf3, Arf4, Arfgap2, Arfgef1, Arfgef2, Arfip1, Arfip2, Arfrp1, Arg2, Arhgap1, Arhgap10, Arhgap11a, Arhgap12,
Arhgap15, Arhgap18, Arhgap21, Arhgap22, Arhgap26, Arhgap27, Arhgap28, Arhgap29, Arhgap31, Arhgap35, Arhgap39, Arhgap42, Arhgap45, Arhgap8, Arhgdia, Arhgdig, Arhgef1, Arhgef10l, Arhgef11, Arhgef12, Arhgef17, Arhgef18, Arhgef19, Arhgef2, Arhgef25,
Arhgef26, Arhgef28, Arhgef37, Arhgef39, Arhgef4, Arhgef40, Arhgef7, Arid1a, Arid1b, Arid2, Arid3a, Arid3b, Arid3c, Arid4b, Arid5a, Arih1, Arih2, Ark2c, Ark2n, Arl1, Arl10, Arl14ep, Arl15, Arl16, Arl2,
Arl2bp, Arl3, Arl4a, Arl4c, Arl5a, Arl5b, Arl5c, Arl6, Arl6ip1, Arl6ip4, Arl6ip5, Arl6ip6, Arl8a, Arl8b, Armc1, Armc10, Armc2, Armc3, Armc5, Armc6, Armc7, Armcx2, Armcx4, Armcx5, Armh1,
Armh3, Arpc1a, Arpc2, Arpc3, Arpc4, Arpc5, Arpc5l, Arpin, Arpp19, Arrb1, Arrb2, Arrdc1, Arrdc2, Arrdc3, Arsa, Arsg, Art3, Artn, Arvcf, Asah1, Asap1, Asap2, Asb1, Asb13, Asb15,
Asb6, Asb7, Asb8, Ascc1, Ascc3, Ascl2, Ascl4, Asgr1, Ash1l, Ash2l, Asic1, Asic3, Asic4, Asl, Asns, Asnsd1, Aspa, Aspdh, Asph, Asphd1, Aspm, Aspscr1, Asrgl1, Ass1, Aste1,
Astl, Astn1, Asxl1, Asxl2, Asxl3, Atad2, Atad2b, Atad3a, Atad5, Atat1, Atcay, Ate1, Atf2, Atf3, Atf5, Atf6, Atf6b, Atf7, Atf7ip, Atf7ip2, Atg10, Atg101, Atg12, Atg13, Atg14,
Atg16l1, Atg16l2, Atg2a, Atg2b, Atg3, Atg4b, Atg4c, Atg5, Atg7, Atg9a, Atg9b, Atic, Atl1, Atl2, Atl3, Atmin, Atn1, Atosa, Atosb, Atox1, Atp10a, Atp10d, Atp11a, Atp13a1, Atp13a3,
Atp1b1, Atp1b2, Atp1b3, Atp23, Atp2a2, Atp2a3, Atp2b1, Atp2b2, Atp4a, Atp5f1a, Atp5f1c, Atp5f1d, Atp5mc1, Atp5mc2, Atp5mc3, Atp5me, Atp5mf, Atp5mg, Atp5mj, Atp5pb, Atp5pd, Atp5pf, Atp5po, Atp6ap2, Atp6v0a1,
Atp6v0a2, Atp6v0a4, Atp6v0b, Atp6v0d1, Atp6v0e, Atp6v0e2, Atp6v1a, Atp6v1b1, Atp6v1b2, Atp6v1c1, Atp6v1d, Atp6v1e1, Atp6v1f, Atp6v1g1, Atp6v1g2, Atp6v1h, Atp7a, Atp7b, Atp8a2, Atp8b2, Atp8b4, Atp9a, Atp9b, Atpaf1, Atpaf2,
Atr, Atraid, Atrip, Atrn, Atrnl1, Atrx, Atxn10, Atxn1l, Atxn2, Atxn2l, Atxn3, Atxn7l1, Atxn7l2, Atxn7l3, Atxn7l3b, AU018091, AU040320, AU041133, Auh, Aunip, Aup1, Aurka, Aurkaip1, Auts2, Aven,
Avl9, Avpi1, AW146154, AW554918, Axdnd1, Axin1, Axin2, Axl, Azgp1, Azi2, Azin1, Azin2, B230217C12Rik, B2m, B3galnt1, B3galnt2, B3galt1, B3galt4, B3gat2, B3gat3, B3glct, B3gnt2, B3gnt5, B3gnt7, B3gnt8,
B4galnt1, B4galnt4, B4galt1, B4galt2, B4galt3, B4galt4, B4galt6, B4galt7, B4gat1, B930094E09Rik, B9d1, Babam2, Bacc1, Bace2, Bach2, Bad, Bag1, Bag2, Bag3, Bag4, Bag5, Bag6, Bahcc1, Bahd1, Baiap2,
Baiap2l1, Bak1, Bambi, Banf1, Banp, Bap1, Bard1, Barhl1, Barhl2, Batf, Batf3, Bax, Baz1a, Baz1b, Baz2a, Baz2b, Bbc3, Bbip1, Bbof1, Bbs1, Bbs10, Bbs5, Bbs9, Bbx, BC016579,
BC024978, BC049762, BC051019, BC051142, Bcam, Bcan, Bcap29, Bcap31, Bcar3, Bcas1, Bcas2, Bcas3, Bcat1, Bcat2, Bccip, Bckdha, Bckdhb, Bckdk, Bcl2, Bcl2l1, Bcl2l10, Bcl2l11, Bcl2l13, Bcl2l14, Bcl2l15,
Bcl2l2, Bcl3, Bcl6b, Bcl7a, Bcl7b, Bcl7c, Bcl9, Bclaf1, Bclaf3, Bco1, Bcor, Bcorl1, Bcs1l, Bdh1, Bdh2, Bdnf, Bdp1, Becn1, Bend5, Bend6, Bend7, Bet1l, Bfar, Bfsp1, Bglap3,
Bhlhb9, Bhmt2, Bicd1, Bicdl1, Bid, Birc2, Birc3, Birc5, Birc6, Blcap, Blmh, Bloc1s1, Bloc1s2, Bloc1s3, Bloc1s4, Bloc1s5, Bloc1s6, Bltp1, Bltp3a, Blvra, Blvrb, Bmal1, Bmf, Bmi1, Bmp1,
Bmp2k, Bmp4, Bmp5, Bmp7, Bmp8a, Bmpr1a, Bmpr1b, Bms1, Bmyc, Bnc1, Bnc2, Bnip2, Bnip3, Bnip3l, Bod1, Bod1l, Bok, Bola2, Bola3, Bop1, Bora, Borcs5, Borcs7, Borcs8, Bphl,
Bpnt1, Bptf, Braf, Brap, Brat1, Brca2, Brcc3, Brd1, Brd10, Brd2, Brd3, Brd4, Brd7, Brd9, Brdt, Brf1, Brf2, Brinp2, Brip1, Brix1, Brme1, Brms1, Brpf3, Brsk1, Brwd1,
Brwd3, Bscl2, Bsdc1, Bsg, Bsn, Bspry, Bst1, Bst2, Btaf1, Btbd1, Btbd10, Btbd19, Btbd2, Btbd6, Btbd7, Btbd8, Btc, Btf3, Btf3l4, Btg1, Btg2, Btg3, Btn1a1, Btnl10, Btrc,
Bub1, Bud13, Bud23, Bud31, Bysl, Bzw1, Bzw2, C1d, C1galt1, C1qbp, C1ql1, C1ql4, C1qtnf12, C1qtnf4, C1qtnf5, C1rb, C1rl, C2, C2cd2, C2cd2l, C2cd3, C2cd4c, C2cd5, C3, C730034F03Rik,
C8a, Ca13, Ca2, Ca3, Ca4, Ca7, Ca9, Cab39, Cab39l, Cabcoco1, Cabin1, Cables2, Cabp1, Cabp2, Cabp7, Cabyr, Cachd1, Cacna1a, Cacna1d, Cacna1g, Cacna1h, Cacna2d1, Cacna2d2, Cacna2d3, Cacnb1,
Cacnb2, Cacnb3, Cacnb4, Cacng2, Cacng3, Cacng4, Cacng5, Cacng6, Cactin, Cacul1, Cacybp, Cad, Cadm1, Cadm2, Cadm3, Cadps2, Cage1, Calb1, Calb2, Calcoco1, Calcoco2, Calcr, Calcrl, Cald1, Calhm3,
Calhm4, Calhm5, Calm1, Calm2, Calm3, Calr, Calr3, Calu, Camk1d, Camk2b, Camk2d, Camk2g, Camkk1, Camkk2, Camkmt, Caml, Camsap1, Camsap2, Camta1, Cand1, Cant1, Canx, Cap1, Cap2, Capn15,
Capn5, Capn7, Capns1, Caprin1, Caprin2, Caps2, Capza2, Capzb, Card10, Card19, Carf, Carhsp1, Carm1, Carmil1, Carmil3, Carnmt1, Cars2, Cartpt, Casc3, Casd1, Cask, Caskin2, Casp2, Casp3, Casp6,
Casp8, Casp8ap2, Casp9, Casq2, Cast, Castor1, Castor2, Casz1, Catip, Catsper2, Catsper3, Catsperd, Catspere2, Catsperg1, Catsperg2, Catsperh, Cav2, Cavin1, Cavin2, Cbarp, Cbfa2t2, Cbfa2t3, Cbfb, Cbl, Cblc,
Cbln1, Cbln2, Cbln3, Cbr1, Cbr4, Cbs, Cbx1, Cbx5, Cbx6, Cbx7, Cbx8, Cby3, Cc2d1a, Cc2d1b, Cc2d2a, Ccar1, Ccar2, Ccbe1, Ccdc102a, Ccdc107, Ccdc112, Ccdc116, Ccdc117, Ccdc120, Ccdc122,
Ccdc124, Ccdc125, Ccdc126, Ccdc127, Ccdc136, Ccdc137, Ccdc138, Ccdc14, Ccdc141, Ccdc148, Ccdc149, Ccdc15, Ccdc150, Ccdc158, Ccdc159, Ccdc160, Ccdc162, Ccdc163, Ccdc17, Ccdc170, Ccdc171, Ccdc174, Ccdc177, Ccdc180, Ccdc181,
Ccdc184, Ccdc186, Ccdc190, Ccdc191, Ccdc196, Ccdc25, Ccdc27, Ccdc28a, Ccdc28b, Ccdc3, Ccdc30, Ccdc32, Ccdc33, Ccdc34, Ccdc38, Ccdc40, Ccdc43, Ccdc47, Ccdc50, Ccdc51, Ccdc57, Ccdc59, Ccdc6, Ccdc62, Ccdc68,
Ccdc69, Ccdc71, Ccdc73, Ccdc74a, Ccdc77, Ccdc8, Ccdc82, Ccdc83, Ccdc85b, Ccdc85c, Ccdc86, Ccdc87, Ccdc88a, Ccdc88c, Ccdc9, Ccdc90b, Ccdc92, Ccdc92b, Ccdc97, Ccin, Cckbr, Ccl25, Ccl27a, Ccm2, Ccn1,
Ccn2, Ccn6, Ccna2, Ccnb1, Ccnb2, Ccnc, Ccnd1, Ccnd3, Ccndbp1, Ccne1, Ccne2, Ccnf, Ccng2, Ccnh, Ccni, Ccnjl, Ccnk, Ccnl1, Ccnl2, Ccno, Ccnq, Ccnt1, Ccnt2, Ccny, Ccnyl1,
Ccr4, Ccr5, Ccr9, Ccs, Ccsap, Ccser1, Ccser2, Cct3, Cct4, Cct6b, Cct7, Cct8, Ccz1, Cd109, Cd151, Cd164, Cd180, Cd1d1, Cd2, Cd200r1l, Cd209f, Cd22, Cd244a, Cd248, Cd24a,
Cd27, Cd276, Cd28, Cd2ap, Cd300lg, Cd38, Cd4, Cd40, Cd44, Cd46, Cd47, Cd55, Cd59a, Cd59b, Cd63, Cd68, Cd72, Cd74, Cd82, Cd83, Cdadc1, Cdan1, Cdc123, Cdc14b, Cdc16,
Cdc20, Cdc23, Cdc25a, Cdc26, Cdc34, Cdc37, Cdc37l1, Cdc40, Cdc42, Cdc42bpa, Cdc42bpb, Cdc42ep2, Cdc42ep3, Cdc42ep5, Cdc42se1, Cdc42se2, Cdc50a, Cdc5l, Cdc6, Cdc7, Cdc73, Cdca2, Cdca3, Cdca5, Cdca7,
Cdca7l, Cdh1, Cdh10, Cdh11, Cdh13, Cdh2, Cdh23, Cdh24, Cdh6, Cdh8, Cdin1, Cdip1, Cdipt, Cdiptos, Cdk1, Cdk10, Cdk12, Cdk13, Cdk14, Cdk16, Cdk17, Cdk18, Cdk2, Cdk20, Cdk2ap1,
Cdk4, Cdk5, Cdk5r1, Cdk5rap1, Cdk5rap2, Cdk5rap3, Cdk6, Cdk7, Cdk8, Cdk9, Cdkal1, Cdkl2, Cdkl3, Cdkl5, Cdkn1a, Cdkn1b, Cdkn1c, Cdkn2a, Cdkn2aip, Cdkn2b, Cdkn2c, Cdkn2d, Cdnf, Cdo1, Cdpf1,
Cdr2l, Cds1, Cds2, Cdt1, Cdv3, Cdx1, Cdx2, Cdyl, Ceacam2, Cebpa, Cebpg, Cebpz, Cebpzos, Cecr2, Cela1, Cela2a, Celf1, Celf2, Celf4, Celf5, Celf6, Celsr1, Celsr2, Cenatac, Cend1,
Cenpb, Cenpf, Cenph, Cenpk, Cenpl, Cenpn, Cenpo, Cenpp, Cenps, Cenpt, Cenpu, Cenpv, Cenpw, Cep104, Cep120, Cep126, Cep128, Cep131, Cep164, Cep170, Cep170b, Cep19, Cep20, Cep250, Cep290,
Cep295, Cep41, Cep43, Cep44, Cep55, Cep57l1, Cep63, Cep68, Cep70, Cep72, Cep76, Cep78, Cep83, Cep85l, Cep95, Cep97, Cept1, Cercam, Cerk, Cerkl, Cers1, Cers2, Cers3, Cers5, Cers6,
Cert1, Cetn3, Cetn4, Cfap126, Cfap144, Cfap157, Cfap20, Cfap206, Cfap20dc, Cfap210, Cfap221, Cfap251, Cfap263, Cfap298, Cfap36, Cfap410, Cfap44, Cfap45, Cfap52, Cfap54, Cfap69, Cfap97, Cfap97d1, Cfap97d2, Cfdp1,
Cfl1, Cfl2, Cflar, Cgas, Cggbp1, Cgnl1, Chac1, Chac2, Chadl, Chaf1b, Champ1, Chchd1, Chchd2, Chchd2l2, Chchd3, Chchd4, Chchd5, Chchd7, Chd1, Chd1l, Chd2, Chd4, Chd5, Chd6, Chd8,
Chd9, Chdh, Chek1, Chek2, Cherp, Chfr, Chi3l1, Chic1, Chic2, Chka, Chkb, Chmp1a, Chmp1b2, Chmp2a, Chmp2b, Chmp3, Chmp4b, Chmp4c, Chmp5, Chmp6, Chmp7, Chn1, Chn2, Chordc1, Chp1,
Chpf, Chpt1, Chrdl2, Chrm3, Chrna4, Chrna7, Chrnb2, Chst1, Chst10, Chst12, Chst13, Chst14, Chst15, Chst2, Chst5, Chst8, Chsy1, Chsy3, Chtf8, Chtop, Ciao1, Ciao2b, Ciao3, Ciapin1, Ciart,
Cib1, Cibar1, Cibar2, Cic, Cideb, Cilk1, Cilp2, Cimap3, Cimip5, Cinp, Cip2a, Cipc, Cirbp, Cirsr, Cisd1, Cisd2, Cisd3, Cit, Cited2, Ciz1, Ckap2, Ckap4, Ckap5, Cklf, Ckmt1,
Cks1b, Cks2, Clasp1, Clasrp, Clba1, Clcc1, Clcn2, Clcn3, Clcn4, Clcn6, Clcn7, Cldn10, Cldn12, Cldn34c1, Cldn5, Cldnd1, Clec12a, Clec16a, Clec2d, Clec2g, Clec4g, Clgn, Clic1, Clic4, Clic6,
Clip1, Clk1, Clk2, Clk4, Clmp, Cln3, Cln5, Cln6, Cln8, Clns1a, Clock, Clp1, Clpb, Clpp, Clptm1, Clptm1l, Clpx, Clspn, Clstn1, Clstn2, Clta, Cltb, Cltc, Clu, Cluh,
Clvs2, Clybl, Cmah, Cmas, Cmc1, Cmc2, Cmc4, Cmip, Cmklr2, Cmss1, Cmtm3, Cmtm4, Cmtm6, Cmtm7, Cmtm8, Cmtr1, Cmtr2, Cnbd2, Cnga1, Cnga3, Cngb1, Cnih1, Cnih3, Cnih4, Cnksr1,
Cnksr3, Cnn3, Cnnm1, Cnnm3, Cnnm4, Cnot10, Cnot11, Cnot12, Cnot2, Cnot3, Cnot6, Cnot6l, Cnot7, Cnot8, Cnot9, Cnp, Cnppd1, Cnpy1, Cnpy3, Cnr1, Cntd1, Cntln, Cntn2, Cntnap2, Cntnap5a,
Cntnap5b, Cntnap5c, Cntrob, Coa4, Coa5, Coa7, Coa8, Coasy, Cobll1, Coch, Cog1, Cog2, Cog3, Cog5, Cog6, Cog7, Cog8, Coil, Col11a2, Col13a1, Col18a1, Col1a2, Col23a1, Col26a1, Col27a1,
Col2a1, Col5a1, Col5a2, Col6a1, Col6a2, Col6a5, Col6a6, Col9a3, Colec12, Commd1, Commd10, Commd1b, Commd2, Commd3, Commd4, Commd5, Commd7, Comp, Comt, Comtd1, Cop1, Copa, Copb1, Copb2, Cope,
Copg1, Copg2, Coprs, Cops2, Cops3, Cops4, Cops6, Cops7a, Cops7b, Cops8, Cops9, Coq10a, Coq10b, Coq2, Coq3, Coq4, Coq6, Coq8a, Coq9, Coro1a, Coro1b, Coro1c, Coro2a, Coro2b, Cotl1,
Cox10, Cox14, Cox15, Cox16, Cox18, Cox19, Cox20, Cox4i2, Cox5a, Cox5b, Cox5b-ps, Cox6b1, Cox6c, Cox7a1, Cox7a2, Cox7c, Coxfa4l3, Cpa2, Cpd, Cpe, Cpeb2, Cpeb3, Cped1, Cplane1, Cplane2,
Cplx3, Cpm, Cpne1, Cpne2, Cpne3, Cpne4, Cpne9, Cpox, Cpsf1, Cpsf2, Cpsf4, Cpsf4l, Cpsf6, Cpsf7, Cpt1a, Cpt1b, Cpt1c, Cpt2, Cpxm1, Cpz, Cr1l, Cr2, Crabp2, Cracd, Cradd,
Crat, Crbn, Crcp, Creb1, Creb3, Creb3l2, Crebl2, Crebrf, Crebzf, Creld1, Creld2, Crem, Crhr1, Crim1, Crip1, Crip2, Cript, Crk, Crkl, Crlf3, Crls1, Crmp1, Crnkl1, Crocc, Crot,
Crtac1, Crtam, Crtc1, Crtc3, Crxos, Cry1, Cry2, Cryba2, Crybg1, Crybg2, Crybg3, Crygn, Cryl1, Crym, Cryz, Cryzl1, Cryzl2, Csde1, Cse1l, Csf1, Csf3r, Csgalnact2, Csk, Csmd1, Csmd2,
Csnk1a1, Csnk1d, Csnk1e, Csnk1g1, Csnk1g3, Csnk2a1, Csnk2a2, Cspg4, Cspg4b, Cspg5, Cspp1, Csrnp2, Csrnp3, Csrp1, Csrp2, Cst3, Csta1, Cstad, Cstb, Cstf1, Cstf2, Cstf2t, Ctbp1, Ctbp2, Ctbs,
Ctc1, Ctcf, Ctdnep1, Ctdp1, Ctdsp1, Ctdsp2, Ctdspl2, Ctf2, Cth, Cthrc1, Ctif, Ctnna1, Ctnna3, Ctnnal1, Ctnnb1, Ctnnbip1, Ctnnbl1, Ctnnd1, Ctnnd2, Ctns, Ctsa, Ctsb, Ctsc, Ctsd, Ctsk,
Ctsl, Cttn, Cttnbp2, Ctu1, Ctu2, Ctxn2, Ctxn3, Ctxnd1, Cubn, Cuedc1, Cul2, Cul3, Cul4a, Cul4b, Cul5, Cul7, Cul9, Cuta, Cutal, Cutc, Cux1, Cux2, Cwc15, Cwc22, Cwc25,
Cwc27, Cx3cl1, Cxcl1, Cxcl10, Cxcl11, Cxcl16, Cxcl2, Cxcl5, Cxcr5, Cxxc1, Cxxc4, Cxxc5, Cyb561, Cyb561a3, Cyb561d1, Cyb5b, Cyb5d1, Cyb5d2, Cyb5r1, Cyb5r2, Cyb5r4, Cyb5rl, Cyba, Cybb, Cybc1,
Cyc1, Cyfip1, Cyfip2, Cygb, Cyld, Cyp1b1, Cyp20a1, Cyp21a1, Cyp2d22, Cyp2r1, Cyp2s1, Cyp2t4, Cyp2u1, Cyp2w1, Cyp39a1, Cyp4f13, Cyp4f16, Cyp4f17, Cyp4f40, Cyp4v3, Cyp51, Cyp7b1, Cyren, Cyrib, Cys1,
Cysrt1, Cystm1, Cyth1, Cyth2, Cyth3, Cytl1, Cyyr1, Czib, D16Ertd472e, D1Pas1, D2hgdh, D3Ertd751e, D430019H16Rik, D430041D05Rik, D5Ertd579e, D630045J12Rik, D930020B18Rik, D930048N14Rik, Daam1, Dab1, Dab2, Dab2ip, Dact2, Dad1, Dag1,
Daglb, Dalrd3, Dand5, Dap, Dap3, Dapk2, Dapk3, Dapp1, Dars2, Daxx, Dazap1, Dazl, Dbf4, Dbi, Dbil5, Dbndd1, Dbnl, Dbp, Dbr1, Dbt, Dcaf1, Dcaf10, Dcaf11, Dcaf12l1, Dcaf13,
Dcaf17, Dcaf4, Dcaf5, Dcaf6, Dcaf8, Dcakd, Dcbld2, Dcdc2a, Dcdc2b, Dchs1, Dclk1, Dclk2, Dclre1a, Dclre1b, Dcp1a, Dcp1b, Dcp2, Dcph1, Dcps, Dcst1, Dctd, Dctn1, Dctn4, Dctn5, Dctpp1,
Dcun1d1, Dcun1d3, Dcun1d5, Ddah2, Ddb1, Ddb2, Ddc, Ddhd1, Ddhd2, Ddi2, Ddias, Ddit3, Ddit4, Ddit4l, Ddost, Ddr1, Ddrgk1, Ddx1, Ddx10, Ddx18, Ddx19a, Ddx19b, Ddx20, Ddx21, Ddx23,
Ddx24, Ddx25, Ddx27, Ddx31, Ddx39a, Ddx39b, Ddx4, Ddx41, Ddx42, Ddx43, Ddx46, Ddx47, Ddx49, Ddx51, Ddx52, Ddx54, Ddx55, Ddx56, Ddx59, Ddx60, Deaf1, Decr2, Dedd, Dedd2, Def6,
Def8, Defa25, Defb1, Defb23, Defb25, Defb30, Defb43, Degs1, Degs2, Dek, Dennd10, Dennd1b, Dennd2a, Dennd2b, Dennd2c, Dennd2d, Dennd4a, Dennd4b, Dennd4c, Dennd5a, Dennd5b, Dennd6b, Depdc1a, Depdc1b, Depdc5,
Deptor, Dera, Derl1, Derl3, Derpc, Des, Desi1, Desi2, Det1, Dffb, Dgat1, Dgat2, Dgcr6, Dgcr8, Dgkd, Dgke, Dgki, Dgkz, Dguok, Dhcr7, Dhdh, Dhfr, Dhodh, Dhps, Dhrs1,
Dhrs13, Dhrs3, Dhrs4, Dhrs7, Dhrs7b, Dhx16, Dhx29, Dhx30, Dhx32, Dhx33, Dhx34, Dhx35, Dhx37, Dhx38, Dhx40, Dhx57, Dhx8, Dhx9, Diablo, Diaph1, Diaph3, Dicer1, Dido1, Dimt1, Dip2a,
Dip2b, Dipk1a, Dipk2a, Diras2, Dis3l, Dis3l2, Disp1, Disp2, Disp3, Dixdc1, Dkc1, Dkk1, Dlat, Dlc1, Dld, Dlg1, Dlg3, Dlg4, Dlg5, Dlgap1, Dlgap3, Dlgap4, Dlk1, Dll1, Dll3,
Dlx1, Dlx4, Dlx6, Dmac2l, Dmap1, Dmc1, Dmd, Dmgdh, Dmrta1, Dmrta2, Dmrtb1, Dmtf1, Dmtn, Dmxl1, Dna2, Dnaaf1, Dnaaf19, Dnaaf4, Dnaaf6, Dnah10, Dnah11, Dnah14, Dnah17, Dnah6, Dnah7a,
Dnah7c, Dnai2, Dnai3, Dnai4, Dnai7, Dnaja1, Dnaja2, Dnaja4, Dnajb1, Dnajb11, Dnajb12, Dnajb14, Dnajb2, Dnajb3, Dnajb4, Dnajb5, Dnajb6, Dnajb9, Dnajc1, Dnajc10, Dnajc11, Dnajc12, Dnajc13, Dnajc14, Dnajc15,
Dnajc16, Dnajc2, Dnajc21, Dnajc22, Dnajc24, Dnajc25, Dnajc3, Dnajc30, Dnajc4, Dnajc5, Dnajc5b, Dnajc6, Dnajc7, Dnajc8, Dnajc9, Dnali1, Dnase1l1, Dnase2a, Dnd1, Dner, Dnhd1, Dnlz, Dnm1, Dnm2, Dnmt1,
Dnmt3a, Dnmt3b, Dnmt3l, Dnpep, Dnph1, Dnttip1, Dnttip2, Doc2a, Doc2b, Doc2g, Dock1, Dock11, Dock2, Dock3, Dock4, Dock5, Dock7, Dock8, Dock9, Dohh, Dok1, Dok2, Dok5, Dolk, Dolpp1,
Donson, Dop1a, Dop1b, Dot1l, Dpagt1, Dpcd, Dpep2, Dpep3, Dpf2, Dpf3, Dph1, Dph3, Dph6, Dph7, Dpm1, Dpm3, Dpp6, Dpp7, Dpp8, Dpp9, Dppa2, Dppa3, Dppa5a, Dpy19l3, Dpy19l4,
Dpy30, Dpyd, Dpysl2, Dpysl3, Dqx1, Dr1, Dram1, Dram2, Drap1, Draxin, Drc10, Drc11, Drc11l, Drc12, Drc2, Drc5, Drc8, Drd1, Drg1, Drg2, Dsc2, Dscc1, Dse, Dsg2, Dsn1,
Dst, Dstn, Dstyk, Dtd1, Dtl, Dtnb, Dtnbp1, Dtwd1, Dtwd2, Dtx1, Dtx2, Dtx3l, Dtymk, Dus1l, Dus2, Dus4l, Dusp1, Dusp10, Dusp11, Dusp12, Dusp13, Dusp15, Dusp16, Dusp18, Dusp2,
Dusp22, Dusp23, Dusp28, Dusp3, Dusp6, Dusp7, Dusp8, Dut, Dux, Duxf3, Dvl1, Dvl2, Dvl3, Dxo, Dym, Dync1li1, Dync1li2, Dync2h1, Dync2li1, Dynll1, Dynll2, Dynlrb2, Dynlt1, Dynlt2b, Dynlt4,
Dyrk1a, Dyrk1b, Dyrk2, Dyrk3, Dysf, Dzank1, Dzip1, Dzip3, E030030I06Rik, E130116L18Rik, E230025N22Rik, E2f1, E2f2, E2f5, E2f7, E2f8, E4f1, Eaf1, Eaf2, Eapp, Ears2, Ebag9, Ebf1, Ebf2, Ebpl,
Ecd, Ece1, Ece2, Ecel1, Ech1, Echdc1, Echdc2, Echs1, Eci1, Eci2, Eci3, Ecm1, Ecpas, Ect2, Ect2l, Edar, Edaradd, Edc3, Edc4, Eddm13, Edem2, Edf1, Edil3, Edn1, Edn3,
Edrf1, Eea1, Eed, Eef1a1, Eef1a2, Eef1akmt2, Eef1akmt4, Eef1b2, Eef1d, Eef2, Eef2k, Eef2kmt, Eefsec, Eeig1, Eeig2, Eepd1, Efcab12, Efcab14, Efcab6, Efcab7, Efcab9, Efcc1, Efemp1, Efemp2, Efhb,
Efhc1, Efhd2, Efna1, Efna3, Efna4, Efna5, Efnb2, Efs, Eftud2, Egfem1, Egfl7, Egfr, Egln1, Egln2, Egr1, Ehbp1, Ehd1, Ehd2, Ehd3, Ehmt1, Ehmt2, Ei24, Eid1, Eid2, Eif1,
Eif1a, Eif1ad, Eif1b, Eif2a, Eif2ak1, Eif2ak2, Eif2ak3, Eif2ak4, Eif2b1, Eif2b3, Eif2b4, Eif2b5, Eif2s1, Eif2s3x, Eif2s3y, Eif3a, Eif3b, Eif3c, Eif3d, Eif3e, Eif3f, Eif3g, Eif3h, Eif3k, Eif3l,
Eif3m, Eif4a1, Eif4a2, Eif4a3, Eif4b, Eif4e, Eif4e1b, Eif4e2, Eif4e3, Eif4ebp1, Eif4ebp2, Eif4enif1, Eif4g1, Eif4g2, Eif4h, Eif5, Eif5a, Eif5a2, Eif5b, Eipr1, Elac1, Elapor1, Elavl1, Elavl4, Elf1,
Elf2, Elf3, Elf4, Elfn2, Elk3, Elk4, Ell, Elmo1, Elmod1, Elmod3, Eln, Eloa, Elob, Eloc, Elof1, Elovl2, Elovl6, Elovl7, Elp2, Elp3, Elp5, Elp6, Emb, Emc1, Emc10,
Emc3, Emc4, Emc7, Emc8, Emc9, Emd, Eme1, Eme2, Emg1, Emilin3, Eml1, Eml2, Eml3, Eml4, Eml5, Eml6, Emp1, Emp3, Emsy, Emx1, Emx2, En2, Enah, Enc1, Endod1,
Endog, Endov, Engase, Enkd1, Eno1, Eno4, Enoph1, Enox1, Enpp3, Enpp4, Entpd1, Entpd5, Entpd7, Entr1, Entrep2, Entrep3, Eny2, Eogt, Eomes, Ep300, Ep400, Epas1, Epb41, Epb41l2, Epb41l4a,
Epb41l4b, Epb41l5, Epc1, Epc2, Epdr1, Epg5, Epha1, Epha10, Epha2, Epha3, Epha5, Epha7, Ephb3, Ephb4, Ephb6, Ephx1, Ephx3, Epm2a, Epn1, Epn2, Epo, Eprs1, Eps15, Eps8, Epx,
Eral1, Erap1, Erbb2, Erbb4, Erbin, Erc1, Erc2, Ercc1, Ercc2, Ercc5, Ercc6, Ercc6l, Ercc6l2, Ercc8, Erfe, Erg28, Ergic1, Ergic3, Eri2, Eri3, Erich6, Erlin1, Erlin2, Ermp1, Ern1,
Ero1a, Ero1b, Erp29, Erp44, Errfi1, Esam, Esco1, Esco2, Esd, Esf1, Esp8, Espl1, Espn, Esr1, Esr2, Esrp1, Esrp2, Esrra, Esrrb, Esyt2, Esyt3, Etfa, Etfb, Etfbkmt, Etfdh,
Etl4, Etnk1, Etnk2, Ets1, Etv1, Etv4, Etv5, Etv6, Eva1c, Evc, Evi2a, Evi2b, Evi5, Evi5l, Evpl, Evx1, Ewsr1, Exd1, Exd2, Exo1, Exo5, Exoc1, Exoc2, Exoc3l4, Exoc5,
Exoc6b, Exoc8, Exosc1, Exosc4, Exosc5, Exosc7, Exosc8, Exosc9, Exph5, Ext1, Ext2, Extl1, Extl2, Extl3, Eya1, Eya3, Ezh1, Ezh2, Ezr, F2r, F3, F5, Faah, Faap100, Faap20,
Fabp12, Fabp3, Fabp5, Fads1, Fads2, Fads3, Fads6, Faf1, Faf2, Fah, Fahd1, Fahd2a, Faim, Faiml, Fam107b, Fam110a, Fam117a, Fam120a, Fam120b, Fam131a, Fam133b, Fam13b, Fam149a, Fam149b, Fam151b,
Fam161a, Fam161b, Fam162a, Fam163b, Fam167a, Fam168a, Fam168b, Fam169a, Fam169b, Fam171a1, Fam171a2, Fam171b, Fam178b, Fam181a, Fam181b, Fam184a, Fam20a, Fam20b, Fam20c, Fam216a, Fam219b, Fam220a, Fam221a, Fam222a, Fam227b,
Fam228b, Fam229b, Fam234a, Fam234b, Fam236e, Fam241a, Fam241b, Fam3a, Fam3c, Fam43a, Fam47e, Fam53a, Fam53b, Fam53c, Fam72a, Fam76a, Fam76b, Fam78a, Fam78b, Fam81a, Fam89b, Fam8a1, Fam90a1b, Fam91a1, Fam98a,
Fam98c, Fan1, Fancb, Fancc, Fancd2, Fance, Fancg, Fanci, Fancl, Fancm, Fank1, Fap, Far1, Farp1, Farp2, Fars2, Farsa, Farsb, Fasn, Fastk, Fastkd2, Fastkd3, Fastkd5, Fat1, Fat4,
Fau, Faxc, Fbf1, Fbh1, Fblim1, Fbln1, Fbln2, Fbln5, Fbp2, Fbrs, Fbrsl1, Fbxl12, Fbxl13, Fbxl14, Fbxl15, Fbxl16, Fbxl17, Fbxl18, Fbxl19, Fbxl2, Fbxl20, Fbxl21, Fbxl3, Fbxl4, Fbxl5,
Fbxl6, Fbxl7, Fbxl9, Fbxo10, Fbxo11, Fbxo15, Fbxo17, Fbxo2, Fbxo21, Fbxo22, Fbxo24, Fbxo27, Fbxo3, Fbxo30, Fbxo31, Fbxo33, Fbxo34, Fbxo36, Fbxo38, Fbxo4, Fbxo40, Fbxo42, Fbxo44, Fbxo46, Fbxo5,
Fbxo6, Fbxo7, Fbxo8, Fbxo9, Fbxw10, Fbxw11, Fbxw17, Fbxw2, Fbxw27, Fbxw4, Fbxw7, Fbxw8, Fcgbp, Fcho2, Fchsd1, Fchsd2, Fcmr, Fcor, Fcsk, Fdft1, Fdx2, Fdxacb1, Fem1b, Fem1c, Fen1,
Fermt2, Ferry3, Fetub, Fezf1, Fgd3, Fgd4, Fgd5, Fgd6, Fgf1, Fgf10, Fgf12, Fgf13, Fgf18, Fgf21, Fgf23, Fgf8, Fgf9, Fgfbp1, Fgfr1, Fgfr1op2, Fgfr2, Fgfr3, Fgfrl1, Fgl2, Fh1,
Fhad1, Fhdc1, Fhip2a, Fhl1, Fhl2, Fhl3, Fhl4, Fhod1, Fibp, Fign, Fignl1, Filip1l, Fimp1, Fip1l1, Fis1, Fitm2, Fkbp11, Fkbp14, Fkbp1a, Fkbp1b, Fkbp2, Fkbp4, Fkbp5, Fkbp6, Fkbp7,
Fkbp9, Fktn, Flcn, Flii, Flnb, Flot1, Flrt3, Flt3l, Flvcr1, Flvcr2, Flywch1, Fmc1, Fmn1, Fmn2, Fmnl1, Fmnl3, Fmr1, Fn1, Fnbp4, Fndc1, Fndc11, Fndc3a, Fndc3b, Fndc5, Fndc9,
Fnip1, Fnip2, Fnta, Fntb, Focad, Folr1, Fos, Fosl1, Fosl2, Foxc1, Foxd1, Foxd2, Foxf1, Foxh1, Foxj2, Foxj3, Foxk1, Foxk2, Foxl2, Foxm1, Foxn3, Foxn4, Foxo4, Foxo6, Foxp1,
Foxp2, Foxp4, Foxr1, Foxred1, Foxred2, Foxs1, Fpgs, Fpgt, Fra10ac1, Fras1, Frat1, Frg1, Frg2f1, Frmd4a, Frmd4b, Frmd5, Frmd6, Frrs1, Frrs1l, Frs2, Frs3, Fry, Fryl, Frzb, Fscn1,
Fscn2, Fsd1, Fsd1l, Fsip1, Fst, Fstl1, Fstl3, Fstl4, Fstl5, Ftcd, Fth1, Ftl1, Ftmt, Fto, Ftsj1, Ftsj3, Fubp1, Fubp3, Fuca1, Fundc1, Fuom, Furin, Fus, Fut10, Fut4,
Fut8, Fut9, Fuz, Fv1, Fxr1, Fxr2, Fxyd2, Fxyd3, Fyb1, Fyn, Fyttd1, Fzd1, Fzd10, Fzd2, Fzd3, Fzd4, Fzd5, Fzd6, Fzd7, Fzr1, G0s2, G2e3, G3bp1, G3bp2, G430095P16Rik,
G6pc2, G6pc3, Gaa, Gabarap, Gabbr1, Gabpa, Gabpb1, Gabpb2, Gabra5, Gabrb3, Gad1, Gad2, Gadd45a, Gadd45b, Gadd45g, Gadd45gip1, Gak, Gal3st2, Gale, Galk1, Galk2, Galns, Galnt1, Galnt10, Galnt13,
Galnt14, Galnt16, Galnt17, Galnt18, Galnt2, Galnt4, Galnt7, Galnt9, Galr3, Gan, Ganab, Ganc, Gapdh, Gapvd1, Gar1, Garem1, Garem2, Garin1a, Garin5a, Garnl3, Garre1, Gars1, Gart, Gas1, Gas2,
Gas2l1, Gas6, Gas7, Gask1a, Gask1b, Gata2, Gata3, Gata3os, Gata4, Gata5, Gata6, Gatad2a, Gatad2b, Gatb, Gatd1, Gatm, Gba2, Gbe1, Gbf1, Gbgt1, Gbp10, Gbp2, Gbp8, Gbp9, Gca,
Gcat, Gcc1, Gcc2, Gcfc2, Gcgr, Gclc, Gclm, Gcn1, Gcnt2, Gcsh, Gda, Gdap1, Gde1, Gdf1, Gdf15, Gdf3, Gdf9, Gdi1, Gdpd1, Gdpgp1, Gemin2, Gemin4, Gemin5, Gemin6, Gemin7,
Gen1, Get1, Get3, Get4, Gfap, Gfer, Gfm1, Gfm2, Gfod1, Gfod2, Gfpt1, Gfpt2, Gfra2, Gga2, Gga3, Ggact, Ggct, Ggcx, Ggh, Ggnbp1, Ggnbp2, Ggps1, Ggt1, Ggt5, Ggt7,
Ggta1, Ghitm, Ghr, Ghrh, Ghrhr, Ghsr, Gigyf1, Gigyf2, Gimap7, Gimap8, Gin1, Ginm1, Gins1, Gins2, Gins3, Gins4, Gipc1, Gipc2, Git2, Gja1, Gja3, Gja4, Gjb3, Gjb4, Gjb6,
Gjc1, Gk5, Gkap1, Gla, Glb1, Glb1l, Glcci1, Glce, Gldc, Gle1, Glg1, Gli2, Gli3, Glipr1, Glipr2, Glis1, Glis2, Glis3, Glmn, Glp1r, Glra1, Glra3, Glrb, Glrx, Glrx2,
Glrx3, Glrx5, Gls, Gls2, Glt28d2, Glt8d2, Glud1, Glul, Gm10032, Gm10295, Gm10406, Gm10447, Gm10549, Gm10643, Gm10699, Gm10715, Gm10717, Gm10719, Gm10720, Gm10722, Gm10762, Gm10801, Gm10941, Gm10964, Gm10999

Transcription factor: Trim28 (tripartite motif-containing 28)
